Organism: Mus musculus
Source: Gene Ontology annotations
Aspect: biological process
Evidence codes: IEA electronic annotation; IMP mutant phenotype; ISO sequence orthology; ISS sequence or structural similarity

Genes annotated directly (9):
- Serpine1 (serine (or cysteine) peptidase inhibitor, clade E, member 1): involved in, ISO
- Ercc1 (excision repair cross-complementing rodent repair deficiency, complementation group 1): acts upstream of or within, IMP (occurs in fibroblast) PMID:17173483; IMP (occurs in fibroblast) PMID:9197240
- Ctc1 (CTS telomere maintenance complex component 1): acts upstream of or within, IMP PMID:22531781
- Cdkn2a (cyclin dependent kinase inhibitor 2A): involved in, ISO; IEA
- Romo1 (reactive oxygen species modulator 1): involved in, ISS; IEA
- Mme (membrane metallo endopeptidase): involved in, ISS; IEA
- Wrn (Werner syndrome RecQ like helicase): acts upstream of or within, IMP (occurs in fibroblast) PMID:10757812
- Atr (ataxia telangiectasia and Rad3 related): involved in, ISO
- Pla2r1 (phospholipase A2 receptor 1): involved in, ISS; IEA; ISO

Genes annotated directly: involved in, IEA; ISO (4):
Atm, Tert, Trp53, Wnt16

GO term: replicative senescence
The process by which normal somatic cells reach an irreversible stage of cell cycle arrest following multiple rounds of replication; this end stage is associated with marked changes in gene expression and function. This is a natural barrier to unlimited proliferation of somatic cells, and is believed to be contolled by telomere shortening.
Identifier: GO:0090399
Parent terms: is a cell cycle process
